Transcription factor: BPTF (bromodomain PHD finger transcription factor)
Species: Homo sapiens
Database: TFLink, small- and large-scale evidence

Targets (956):
A1CF, ABCA13, ABCA9, ABCB4, ABCB9, ABCC5, ABLIM2, ABT1, ABTB3, ACAD10, ACAP2, ACP2, ACP3, ACSL3, ACSS3, ACTR1A, ADAM18, ADAM9, ADGRD1, ADIPOQ, AFF1, AGBL2, AK5, AKAP10, AKR1C3,
ALDH18A1, ALG3, AMBRA1, ANAPC7, ANK3, ANKFN1, ANKRD17, ANLN, ANP32E, ANXA2, AP2B1, AP2M1, ARFGEF1, ARHGAP17, ARHGAP27, ARHGEF12, ARHGEF2, ARID5A, ARID5B, ARNT, ARPC3, ARPIN, ARPIN-AP3S2, ARPP21, ARRDC1,
ARSB, ASDURF, ASF1A, ASNSD1, ASPM, ASRGL1, ATAD1, ATF3, ATG7, ATMIN, ATP11B, ATP13A3, ATP13A4, ATP13A5, ATP1A4, ATP2A2, ATP5F1C, ATP5MJ, ATP6V0A1, ATP6V1H, ATP8B2, ATXN2, AZIN1, B3GALT6, B4GALT5,
BACE2, BANP, BCR, BDH1, BEND7, BICC1, BICD1, BLTP1, BRD2, BRD3OS, BRWD1, BSX, BUD13, BUD31, BZW2, C12orf43, C17orf75, C1orf122, C1orf52, C1orf53, C2orf76, C8orf44, CACNA2D1, CADM1, CADM2,
CAMSAP1, CAND1, CANX, CAPRIN2, CASP2, CBX4, CC2D2B, CCDC183, CCDC39, CCDC57, CCDC59, CCDC6, CCNE2, CCNO, CCSER2, CCT8, CD55, CD59, CD82, CDC14A, CDC42SE1, CDK13, CDK5RAP1, CEP250, CEP350,
CEP44, CEP70, CEP83, CFAP45, CHAC1, CHD2, CHD7, CIITA, CLASP1, CLCN2, CLDN1, CLINT1, CLNK, CLPX, CLVS1, CNOT12, CNOT8, CNTD1, COL18A1, COL21A1, COL28A1, COPZ1, COQ8A, COTL1, COX4I1,
COX5A, CPD, CRADD, CREB5, CREBBP, CRISPLD2, CRPPA, CSMD3, CTDSP2, CTNNA1, CUEDC1, CYB5D1, CYB5R1, CYP46A1, CYTH4, DAAM1, DAGLB, DBI, DDHD1, DDIT4, DDX41, DDX54, DDX55, DDX56, DECR2,
DENND1B, DENND4C, DERA, DGLUCY, DHRS2, DHX29, DHX58, DIXDC1, DLG1, DMAC2L, DNAAF1, DNAAF11, DNAAF19, DNAJC19, DNAJC30, DNAJC6, DNAJC7, DNAJC9, DNASE1, DPH7, DRAM1, DSCAM, DUSP6, DYNLL1, DZANK1,
DZIP1L, ECE2, ECT2, EEF1AKMT3, EEF1AKMT4, EEF1AKMT4-ECE2, EEPD1, EFCAB5, EFHD1, EFTUD2, EGFL7, EGR2, EHHADH, EID1, EIF2AK4, EIF2B1, EIF2B5, EIF2S3, EIF3E, EIF3J, EIF4A1, EIF4A2, EIF4G1, EIF4G3, EIF5,
ELMO1, ELOVL3, EML3, ENAH, ENKUR, EPHX1, EPS8, EPS8L3, ERAL1, ERC1, ERGIC2, ERMAP, ESCO2, ETFA, ETV5, EXOC5, EXOSC10, EXOSC2, EXPH5, EYA1, FABP6, FAHD1, FAM107B, FAM131A, FAM133B,
FAM13C, FAM20B, FAR2, FBN1, FBXL18, FBXL2, FBXO38, FCHSD1, FEZ1, FKBP15, FLNC, FNBP4, FNDC3B, FNTA, FOCAD, FOXJ1, FOXQ1, FPGS, FRMD3, FRMD4A, FRS2, FSIP1, FXR1, FZD3, G3BP1,
GABPB2, GAK, GALK2, GALNT10, GARS1, GATC, GDAP1, GDF5, GGACT, GLRX, GMNN, GNA12, GNAT3, GNB4, GOLPH3L, GORAB, GOT1, GPAA1, GPHN, GPR21, GPS1, GPSM3, GPX3, GPX8, GRAMD1B,
GRAMD2A, GREB1, GREB1L, GRIP2, GRM6, GSE1, GSTA3, GTF2IRD1, GZF1, H2AZ2, H3-3A, HAGH, HEATR1, HEATR5A, HECTD1, HEG1, HERC3, HERC6, HGH1, HINFP, HIPK3, HNRNPA1, HNRNPF, HOXC10, HOXC8,
HSBP1L1, HSPA8, HSPA9, HSPB1, HTR3D, HTR3E, IARS1, ICE1, IDI1, IFIT5, IGF1R, IGF2BP2, IGF2BP3, IL5RA, INPP4B, INSM2, INTS15, INTS3, INTS6, INTS8, IPO5, IQCF3, ISLR2, ITGB2, ITLN1,
IVNS1ABP, IYD, JMJD1C, JMJD6, JMY, JPH1, JTB, JUP, KCNB1, KCNG3, KCNMB2, KCNMB3, KCTD3, KDM2A, KDM5B, KIAA0319L, KIAA1671, KIF12, KIF23, KIFAP3, KIFC2, KIRREL3, KLF10, KLHDC1, KLHL12,
KLHL2, KLHL38, KMT2A, KMT2E, KMT5A, KNL1, KPNB1, KRT19, KRT222, KRT28, KRT74, KRT81, KRTAP10-3, KRTAP16-1, KRTAP3-1, KSR1, LAPTM4A, LASP1, LCN2, LCN8, LCOR, LDHB, LIMCH1, LIN28A, LIN7C,
LMNA, LPP, LRCH3, LRP4, LRRC26, LRRC45, LRRCC1, LRRFIP1, LRRIQ1, LSG1, LTBP3, LUC7L, LYPLA1, LYPLAL1, LYRM9, MAD1L1, MAGI2, MAP1LC3B2, MAP3K12, MAP3K4, MAP4K5, MAP6D1, MAPK6, MAPK7, MAPKAPK5,
MAPRE2, MARK3, MARS1, MATCAP2, MBD4, MBNL1, MBNL2, MCF2L2, MCM9, MDM2, MEF2A, MEF2D, MEIS2, METTL1, METTL25, MEX3A, MFRP, MFSD11, MGA, MIDEAS, MIF4GD, MINDY3, MINDY4B, MIOS, MISO1,
MLIP, MME, MOAP1, MOB4, MORF4L1, MRLN, MROH1, MRPL13, MRPL3, MRPL39, MRPL58, MRPS15, MRPS18B, MRPS22, MRPS35, MT-CO1, MT-ND4, MT-ND5, MT-ND6, MTA1, MTAP, MTG2, MTHFD1, MTHFD2L, MTMR4,
MTREX, MTRR, MTX1, MUC4, MXRA7, MXRA8, MYBPC1, MYEF2, MYF5, MYO1C, MYZAP, NAA38, NARS2, NAT10, NCALD, NCAM2, NCBP1, NCOR2, NDE1, NDRG3, NDUFAF6, NDUFB5, NDUFS4, NEMP1, NFE2L2,
NFIB, NFX1, NIT1, NLGN1, NOL3, NPAS3, NPM3, NR1D1, NR1H3, NR2C1, NR3C1, NR5A2, NR6A1, NRG3, NRG4, NSL1, NSMAF, NSMCE1, NSMCE2, NSMF, NTM, NUBPL, NUCLEOLIN, NUDT4, NUDT4B,
NUDT5, NUDT9, NUF2, NUP107, NUP214, NUPR1, NXPH3, OAS2, OFCC1, OGA, OGDH, OIP5, OPA1, OR10G8, OR4S1, OR5B3, OR6X1, ORAI1, ORAI3, OSBPL8, OSR2, OTUB2, OXR1, P2RX7, PAAT,
PABPC1, PADI4, PAK2, PALM2AKAP2, PAM16, PARL, PARP14, PBX1, PBXIP1, PCDHB5, PCDHGC3, PDAP1, PDE4DIP, PDE6C, PDGFRB, PDIA5, PEX14, PEX5L, PFDN2, PGBD2, PGCKA1, PHACTR4, PHF14, PHF19, PHF20,
PHF20L1, PIERCE2, PIGB, PIGBOS1, PIGX, PIK3CA, PIK3CB, PIP5K1A, PITRM1, PKHD1L1, PLA2G4E, PLA2G6, PLCH1, PLD1, PLEKHG7, PLEKHO1, PLIN1, PLS1, PMEL, PMM2, PNPLA6, PNPLA7, POC1B, POC1B-GALNT4, POFUT1,
POLB, POLR2H, POU2AF1, POU6F1, PPIB, PPM1L, PPP1R10, PPP1R15B, PPP1R3F, PPP2CA, PPP2R5C, PPP3CB, PPRC1, PRDM1, PRICKLE3, PRKAB1, PRKAB2, PRKD1, PRLR, PROSER2, PROSER3, PROX1, PRPF40B, PRR14, PRR15,
PRR7, PSAT1, PSMB3, PSMC6, PSMD2, PSTK, PSTPIP1, PTK2, PTPN7, PTPRQ, PWWP2A, PYCR1, PYROXD1, R3HDM2, RAB27A, RAB2A, RAB31, RAB4A, RAB5B, RAB5IF, RABEPK, RABGAP1, RAD23B, RAD51, RALA,
RALGAPA1, RALGAPB, RANBP17, RAP2B, RAPGEF3, RAPGEF5, RAPGEF6, RASGEF1B, RBL2, RBM27, RECQL5, RFC4, RFC5, RFFL, RFNG, RGMB, RGS4, RGS5, RGS9, RGSL1, RIC1, RITA1, RNF13, RNF144B, RNF157,
RNF216, RNF43, RNF7, RNLS, ROBO2, ROBO3, ROM1, RPA1, RPH3A, RPL22L1, RPL24, RPL4, RPL6, RPS26, RPS6KC1, RRP12, RSF1, RSL24D1, RSRC2, RSU1, RUVBL1, S100A12, S100A4, S1PR5, SACK1A,
SAMD7, SARS2, SBNO1, SC5D, SCAMP5, SCGB1A1, SEC11A, SEC62, SEMA4A, SENP2, SENP5, SERPINA6, SETD5, SH2B2, SH3BP5, SH3GL1, SHC4, SHFL, SHLD2, SHMT1, SINHCAF, SKAP1, SKIL, SKP1, SLC17A2,
SLC1A5, SLC20A2, SLC22A5, SLC24A1, SLC25A19, SLC2A4RG, SLC30A8, SLC31A1, SLC33A1, SLC35B1, SLC35F5, SLC3A2, SLC44A1, SLC48A1, SLC6A6, SLC7A11, SLC9C1, SLF1, SMAD1, SMAD4, SMARCD2, SMARCE1, SMCP, SMIM14, SMIM3,
SMURF2, SMYD2, SNCA, SNRPA1, SNTG1, SNX1, SNX2, SNX27, SORL1, SOX4, SPA17, SPAG9, SPECC1, SPEN, SPIDR, SPINK5, SPINT1, SPOCD1, SPRYD3, SPSB1, SQOR, SRCAP, SRCIN1, SRD5A1, SRGAP1,
SRP68, SRPRA, SRPRB, SRRM2, SRSF2, SRSF9, SSH2, SSR3, ST3GAL1, ST3GAL4, ST6GAL1, ST6GALNAC4, ST8SIA1, STAB2, STAM, STARD3, STAT3, STAT6, STC2, STK3, STRBP, STRN3, STT3A, STYXL2, SUFU,
SUOX, SUPT4H1, SUSD6, SUV39H2, SWT1, SYNE1, SYT14, SYTL2, TAF5L, TAFA2, TAOK3, TAPT1, TARBP2, TARDBP, TARS1, TATDN3, TBC1D16, TBL1XR1, TCEA2, TCF25, TCTN1, TEFM, TEX47, TEX48, TFAP2A,
TFDP2, THAP2, THBS3, THNSL1, THRA, TIGD6, TIMM10, TIMM44, TIMMDC1, TIPARP, TM2D2, TM9SF3, TMBIM6, TMEM100, TMEM101, TMEM106C, TMEM167A, TMEM186, TMEM192, TMEM25, TMEM39A, TMEM41A, TMEM44, TMEM63A, TMEM9,
TMEM94, TMPRSS13, TNFRSF12A, TNFSF15, TNIK, TNIP1, TNK2, TNNC1, TNS2, TNS3, TOP1MT, TOR1AIP1, TOR3A, TPM4, TPRKB, TRA2B, TRAPPC9, TRDMT1, TRIB3, TRIM2, TRIM39, TRIM41, TRIM55, TRIM59, TRIQK,
TRPC6, TRPM3, TRPT1, TRPV4, TRUB1, TSEN15, TSNAX, TSPAN19, TSTD1, TTC21A, TTPAL, TXNDC8, TXNIP, TXNRD1, UBALD1, UBE2T, UBE3A, UBP1, UBR4, UCHL5, ULBP1, ULK2, ULK4, UNC13C, UNC13D,
UQCRB, UQCRQ, URM1, UTP18, UTP23, UTS2B, VCPKMT, VDR, VGLL1, VPS13B, VPS26B, VPS41, VPS45, VPS8, VWA5B2, WASHC4, WBP1L, WDR49, WIPF2, WNT1, WWP2, XKR4, XPO7, XXYLT1, YEATS4,
YTHDF3, YWHAZ, ZBTB35, ZC3H12A, ZC3H7A, ZCCHC24, ZDHHC19, ZFAND2A, ZFAND6, ZFC3H1, ZFPM2, ZFR, ZFTRAF1, ZHX1, ZMYND11, ZNF133, ZNF140, ZNF141, ZNF165, ZNF19, ZNF207, ZNF383, ZNF385A, ZNF540, ZNF571,
ZNF585B, ZNF621, ZNF736, ZNF766, ZNF875, ZPLD1
